VPS28 (Homo sapiens): relations recorded in curated interaction databases

VPS28 interacts with ABHD17A (IntAct/BioGRID) [PMID 26186194, 28514442, 33961781]; ABI2 (IntAct/BioGRID) [PMID 32296183]; ACY1 (BioGRID) [PMID 33961781]; AKAP11 (IntAct/BioGRID) [PMID 26186194, 28514442, 33961781]; AKTIP (BioGRID) [PMID 34449766]; ALG2 (BioGRID) [PMID 16004603]; ANLN (BioGRID) [PMID 33961781]; APEX1 (BioGRID) [PMID 28986522]; ARRDC1 (IntAct/BioGRID) [PMID 26186194, 28514442]; ASF1A (IntAct/HPRD) [PMID 16169070]; BCR (BioGRID) [PMID 16778200]; BEX2 (IntAct/BioGRID) [PMID 32296183]; BLZF1 (IntAct/BioGRID) [PMID 25416956, 26871637]; BRCA2 (BioGRID) [PMID 26186194]; BTF3 (BioGRID) [PMID 33961781]; C22orf23 (IntAct/BioGRID) [PMID 26186194, 28514442, 33961781]; CARD9 (IntAct/BioGRID) [PMID 25416956, 26871637]; CBFB (BioGRID) [PMID 33961781]; CBX5 (IntAct/BioGRID) [PMID 25416956]; CCDC146 (IntAct/BioGRID) [PMID 32296183]; CCNF (BioGRID) [PMID 36114006]; CD2AP (IntAct) [PMID 17853893]; CDK18 (IntAct/BioGRID) [PMID 32296183]; CEP55 (IntAct/BioGRID/HPRD) [PMID 17853893, 35271311]; CEP57L1 (IntAct/BioGRID) [PMID 21516116].
VPS28 interacts with CERS2 (BioGRID) [PMID 33961781]; CFTR (IntAct) [PMID 35156780]; CGAS (BioGRID) [PMID 30471916]; COMTD1 (BioGRID) [PMID 33961781]; COQ3 (IntAct/BioGRID) [PMID 26186194, 28514442]; COX5B (IntAct/BioGRID) [PMID 32296183]; CUL4A (BioGRID) [PMID 36688959]; CYP2J2 (BioGRID) [PMID 33961781]; DCAF6 (IntAct/BioGRID) [PMID 26186194, 28514442, 33961781]; DPYSL2 (BioGRID) [PMID 26344197]; FABP3 (IntAct/HPRD) [PMID 16169070]; FAM227B (BioGRID) [PMID 33961781]; FN1 (IntAct/BioGRID) [PMID 19738201]; GABARAP (IntAct/HPRD) [PMID 16169070]; GEM (IntAct/BioGRID) [PMID 32296183]; GLCCI1 (HPRD) [PMID 11591653]; GOLGA2 (IntAct/BioGRID) [PMID 25416956, 26871637]; GRB2 (IntAct/BioGRID) [PMID 28514442, 33961781]; HAUS8 (IntAct/BioGRID) [PMID 26186194, 28514442, 33961781]; HGS (HPRD) [PMID 11916981]; HIP1R (BioGRID) [PMID 26344197]; HSPA1A (BioGRID) [PMID 32687490]; HSPA1B (BioGRID) [PMID 32687490]; HSPA7 (BioGRID) [PMID 32687490]; HSPA8 (BioGRID) [PMID 32687490].
VPS28 interacts with HTT (IntAct/BioGRID) [PMID 25959826, 32814053]; IL1B (BioGRID) [PMID 32597834]; INCA1 (IntAct/BioGRID) [PMID 25416956]; KNL1 (IntAct/BioGRID) [PMID 28514442]; LMO3 (IntAct/BioGRID) [PMID 32296183]; MAD1L1 (BioGRID) [PMID 26186194]; MAPT (IntAct) [PMID 35063084]; MBIP (IntAct/BioGRID) [PMID 25416956, 26871637]; MLKL (BioGRID) [PMID 34999730]; MVB12A (IntAct/BioGRID) [PMID 26186194, 26344197, 28514442, 33961781, 35271311, 35831314]; MVB12B (IntAct/BioGRID) [PMID 26186194, 28514442, 33961781]; MYC (BioGRID) [PMID 35013218]; NIF3L1 (BioGRID) [PMID 26344197]; NRDE2 (IntAct/BioGRID) [PMID 32296183]; NUDCD1 (IntAct) [PMID 29021621]; NXF1 (IntAct/BioGRID) [PMID 32296183]; PARD6B (IntAct/BioGRID) [PMID 26496610]; PCNA (IntAct) [PMID 26030842]; PCP2 (IntAct/BioGRID) [PMID 28514442, 33961781]; PDCD6IP (HPRD) [PMID 12588984]; PDE2A (BioGRID) [PMID 33087821]; PDLIM7 (IntAct) [PMID 28514442]; PLEKHA4 (BioGRID) [PMID 31091453]; PNMA5 (IntAct/BioGRID) [PMID 25416956]; PRKAA2 (IntAct/BioGRID) [PMID 32296183].
VPS28 interacts with PRKAB2 (IntAct/BioGRID) [PMID 32296183]; PRPF6 (BioGRID) [PMID 33961781]; RASSF5 (IntAct/BioGRID) [PMID 25416956, 26871637]; RGPD5 (IntAct/BioGRID) [PMID 26186194, 28514442, 33961781]; RGPD6 (IntAct/BioGRID) [PMID 26186194, 28514442, 33961781]; RPS27A (HPRD) [PMID 11916981]; S1PR1 (BioGRID) [PMID 33961781]; SAR1B (BioGRID) [PMID 33961781]; SAXO1 (IntAct/BioGRID) [PMID 25416956, 26871637]; SCN2B (IntAct/BioGRID) [PMID 26186194, 28514442, 33961781]; SETX (IntAct/BioGRID) [PMID 28514442, 33961781]; SHC3 (IntAct/BioGRID) [PMID 32296183]; SKIL (IntAct/BioGRID) [PMID 21516116, 25416956, 26871637]; SLC25A41 (IntAct/BioGRID) [PMID 26186194, 28514442, 33961781]; SMN1 (IntAct/BioGRID) [PMID 21516116, 25416956, 26871637]; SMN2 (IntAct/BioGRID) [PMID 21516116, 25416956, 26871637]; SNF8 (BioGRID) [PMID 18539118]; STX12 (BioGRID) [PMID 35271311]; STXBP4 (IntAct/BioGRID) [PMID 26186194, 28514442, 33961781]; SUOX (IntAct/BioGRID) [PMID 32296183]; TCF12 (IntAct/BioGRID) [PMID 25416956, 26871637]; TCF4 (IntAct/BioGRID) [PMID 25416956]; TNIP1 (BioGRID) [PMID 33961781]; TNIP2 (BioGRID) [PMID 27609421]; TRIM14 (BioGRID) [PMID 29053956].
VPS28 interacts with TRIM27 (IntAct/BioGRID) [PMID 25416956, 26871637]; TRIM54 (IntAct/BioGRID) [PMID 25416956]; TSG101 (BIND/IntAct/BioGRID/HPRD) [PMID 11134028, 11916981, 12663786, 14505570, 14519844, 15218037 and 16 more]; TSNAX (IntAct/BioGRID) [PMID 32296183]; UBA52 (HPRD) [PMID 11916981]; UBAP1 (IntAct/BioGRID) [PMID 21757351, 22405001, 24284069, 26186194, 28514442, 31203368 and 2 more]; UBB (HPRD) [PMID 11916981]; UBC (IntAct/BioGRID/HPRD) [PMID 11916981, 28190767]; UBE2U (IntAct/BioGRID) [PMID 26186194, 28514442, 33961781]; UBE3B (BioGRID) [PMID 35271311]; UBQLN2 (BioGRID) [PMID 33277362]; USHBP1 (IntAct/BioGRID) [PMID 25416956, 26871637]; USP2 (IntAct/BioGRID) [PMID 32296183]; VPS25 (BioGRID) [PMID 18539118, 21543492, 35271311]; VPS36 (BioGRID) [PMID 17215868, 18539118]; VPS37A (IntAct/BioGRID/HPRD) [PMID 15240819, 21757351, 26186194, 28514442, 31519728, 33961781 and 2 more]; VPS37B (IntAct/BioGRID/HPRD) [PMID 15218037, 17853893, 21516116, 25416956, 26186194, 26344197 and 5 more]; VPS37C (BioGRID) [PMID 15509564, 21757351]; VPS37D (IntAct/BioGRID) [PMID 28514442, 33961781]; VPS52 (IntAct/BioGRID) [PMID 21516116, 25416956, 26871637]; WDFY1 (BioGRID) [PMID 35271311]; XPO1 (BioGRID) [PMID 26673895]; ZDHHC23 (BioGRID) [PMID 33961781]; ZFYVE16 (BioGRID) [PMID 34761192].
VPS28 is in a complex with MVB12A (IntAct) [PMID 14681455, 17145965, 18005716, 32424346]; MVB12B (IntAct) [PMID 14681455, 17145965, 18005716, 32424346]; TSG101 (IntAct/CORUM) [PMID 14681455, 15218037, 15509564, 17145965, 18005716, 21757351 and 2 more]; UBAP1 (IntAct) [PMID 14681455, 17145965, 18005716, 21757351, 22405001, 32424346]; VPS37A (IntAct) [PMID 14681455, 17145965, 18005716, 21757351, 22405001, 32424346]; VPS37B (IntAct/CORUM) [PMID 14681455, 15218037, 17145965, 18005716, 21757351, 22405001 and 1 more]; VPS37C (IntAct/CORUM) [PMID 14681455, 15509564, 17145965, 18005716, 21757351, 22405001 and 1 more]; VPS37D (IntAct) [PMID 14681455, 17145965, 18005716, 21757351, 22405001, 32424346].